positive regulation of tubulin deacetylation (GO:0090044)
Homo sapiens, miEAA, GO Annotations indirect mature

microRNAs (1):
hsa-miR-16-5p
